cardiac muscle thin filament assembly
Macaca mulatta, Gene Ontology annotations

The aggregation, arrangement and bonding together of proteins to form the actin-based thin filaments of myofibrils in cardiac muscle.

Identifier: GO:0071691
Parent terms: is a actin filament organization; part of cardiac myofibril assembly
Aspect: biological process
Evidence codes: IBA biological aspect of ancestor; IEA electronic annotation; ISS sequence or structural similarity

Genes annotated directly (2):
- NEBL (nebulette): involved in, IBA; IEA; ISS
- NRAP (nebulin related anchoring protein): involved in, IBA
